Organism: Homo sapiens
Source: Gene Ontology annotations
Aspect: biological process
Evidence codes: IDA direct assay; IEA electronic annotation; ISS sequence or structural similarity

Genes annotated directly (2):
- CX3CL1 (C-X3-C motif chemokine ligand 1): involved in, ISS
- EPHB2 (EPH receptor B2): involved in, ISS (causally upstream of negative regulation of long-term synaptic potentiation; occurs in dentate gyrus granule cell); IEA

Complexes and other annotated entities (1):
- Amyloid-beta protein 42 oligomeric complex: acts upstream of, IDA (occurs in entorhinal cortex layer 2; occurs in entorhinal cortex layer 3) PMID:20739563

GO term: negative regulation of glutamate receptor signaling pathway
Any process that stops, prevents or reduces the frequency, rate or extent of glutamate receptor signaling pathway.
Identifier: GO:1900450
Synonyms: down regulation of glutamate receptor signaling pathway; down regulation of glutamate signaling pathway; down regulation of glutamate signalling pathway; down-regulation of glutamate receptor signaling pathway; down-regulation of glutamate signaling pathway; down-regulation of glutamate signalling pathway
Parent terms: is a negative regulation of signal transduction; is a regulation of glutamate receptor signaling pathway
Regulates: negatively regulates glutamate receptor signaling pathway
